somatic diversification of immunoglobulins (GO:0016445)
Homo sapiens, miEAA, GO Annotations indirect mature

microRNAs (26):
- hsa-miR-7110-3p
- hsa-miR-7159-3p
- hsa-miR-4794
- hsa-miR-4715-3p
- hsa-miR-590-3p
- hsa-miR-138-2-3p
- hsa-miR-6817-3p
- hsa-miR-320a-3p
- hsa-miR-6809-3p
- hsa-miR-1229-3p
- hsa-miR-4753-3p
- hsa-miR-4482-3p
- hsa-miR-155-5p
- hsa-miR-664a-5p
- hsa-miR-129-5p
- hsa-miR-25-3p
- hsa-miR-6872-3p
- hsa-miR-92a-3p
- hsa-miR-4735-5p
- hsa-miR-3116
- hsa-miR-6873-3p
- hsa-miR-4775
- hsa-miR-149-5p
- hsa-miR-6833-3p
- hsa-miR-661
- hsa-miR-4768-5p
